Phenotype: resistance to chemicals: decreased (lithium chloride)
Species: Nakaseomyces glabratus CBS 138
Database: Candida Genome Database phenotype annotations
Parent terms: is a resistance to chemicals: decreased

Genes whose perturbation gives this phenotype (2):
- RSC3 (Rsc3p): null, haploid, classical genetics PMID:24657903
- RSC30 (Rsc30p): null, haploid, classical genetics PMID:24657903
